actomyosin structure organization (GO:0031032)
Caenorhabditis elegans, WormEnrichr library Coexpression Predicted GO Biological Process 2018

Set type: genes predicted for the term from their co-expression with genes already linked to it

Genes (169):
unc-36, mec-5, vab-19, lgc-39, cdk-14, rpm-1, unc-68, unc-44, emb-9, gar-3, abts-3, pat-4, tnt-3, unc-105, slo-1, tmc-1, syg-1, egl-44, nep-2, kcc-2, vha-5, zoo-1, cca-1, vha-20, egl-8,
unc-15, mca-2, set-30, eff-1, unc-49, zfh-2, ceh-18, ZC190.4, rfip-1, hlh-30, sup-12, unc-52, camt-1, atgp-1, plc-1, sma-5, nhr-31, gon-1, egl-13, hlb-1, unc-82, tni-1, tpa-1, fbl-1, let-2,
asb-2, deb-1, twk-8, egl-15, apl-1, unc-43, snf-11, mlk-1, feh-1, unc-103, eps-8, mlc-1, rpl-11.2, dig-1, gid-2, twk-18, clip-1, uig-1, unc-41, kgb-1, cpna-1, acy-3, ace-2, sup-37, nhl-1,
F11E6.8, zipt-13, rrc-1, ras-1, nkb-3, frm-3, B0198.3, unc-112, hda-4, myo-1, tag-343, nlg-1, tnt-4, unc-53, tsp-14, mig-6, nhr-3, sdha-1, ikb-1, ccb-1, tom-1, dys-1, kin-36, grh-1, cpna-5,
shn-1, saeg-1, lin-14, ccch-1, dlk-1, unc-9, exc-7, dep-1, asd-2, unc-96, acy-1, mup-2, pat-2, F54D1.6, vab-10, pat-12, lin-1, dre-1, F43B10.1, unc-83, svh-2, got-1.2, jph-1, lat-2, sem-4,
let-805, myo-3, bar-1, egl-30, tln-1, unc-70, mans-2, egl-19, ipp-5, ace-1, unc-13, che-3, alp-1, rig-6, C14H10.3, lin-2, soc-2, mrp-1, gsa-1, hif-1, unc-73, tax-6, exc-5, unc-89, trak-1,
aex-3, bicd-1, kin-2, plx-2, F35H10.10, F44A2.5, him-4, unc-14, acr-8, blmp-1, fut-8, kin-1, catp-1, kin-29, vha-12, tni-4, lev-11, let-756, dyc-1
